Papilloma
Homo sapiens, Harmonizome dataset DISEASES Text-mining Gene-Disease Association Evidence Scores 2025

A cell type benign neoplam that is composed_of epithelial tissue on papillae of vascularized connective tissue. (Human Disease Ontology, DOID_2615)

Set type: disease
Association: gene-disease associations from automated text-mining of biomedical literature
Measurement: association by text-mining

Genes (823):
HRAS, TP53, KRT14, KRT5, CDKN2A, EGFR, KRT1, CCDC39, AKT1, ODC1, KRAS, GP5, KRT10, ERBB2, CD4, CCND1, PTEN, CD8A, MYC, PCNA, CDH1, TGFB1, PIK3CA, BRAF, KRT7,
KRT13, PTGS2, CTNNB1, IFNG, IFNA1, EGF, ESR1, KRT20, BCL2, PXDN, PXDNL, MTOR, FGFR3, TNF, CDKN1A, STAT3, UBE3A, JUN, IVL, PIK3CB, PIK3CG, PIK3CD, IL6, CASP3, CD34,
NRAS, GAPDH, IFNA2, PGR, KRT15, FOS, ACTB, IL1B, TGFA, RB1, FLG2, FLG, KRT8, TCHP, IL2, TERT, PORCN, MMP9, TMC8, SYP, SRC, IL1A, IL10, BIRC5, LRIG1,
LALBA, CD44, GP6, CD274, CCNL2, IFNA17, NOTCH1, IFNA13, IFNA10, IFNA4, IFNA14, IFNA8, IFNA6, IFNA5, CXCL8, IFNA7, IFNA16, IFNA21, BRCA1, IL17A, CEACAM5, MAPK3, CDK4, PECAM1, ATM,
PTPRC, MDM2, IL4, NFKB1, ALB, KCNJ13, MAP2K1, KIT, HIF1A, CDK2, PIK3C3, DEK, ITGA6, CSF2, KRT17, PTCH1, LGR5, BCL2L1, KRT19, E2F1, SMAD4, BAX, ITGAM, CDKN1B, HBZ,
LGR6, SHH, SOX2, CHUK, NFKBIA, INS, FOXP3, ENO2, SCRIB, NF1, TP63, TLR7, CASP8, SMARCB1, TLR4, TTR, LOX, GFAP, MMP2, CYCS, MAML1, H3-3B, CCNA2, SNAI1, CD68,
CDKN3, CCL2, TLR9, MUC1, STAT1, CCNA1, CTLA4, CD1D, MCM7, RAF1, BRCA2, IFNB1, SMAD2, FN1, FGF7, GJB4, GRHL3, TGFBR2, KRT16, H3C12, IGF1, SOS1, FOXN1, CDH2, CYP1A1,
GLB1, MAPK8, SMAD3, GATA3, IL13, KDR, NUTM1, FOSL1, NCAM1, IL18, FGF2, UPK2, PIP, HGF, ZEB1, H3C13, CD1B, CCNB1, EP300, CD1E, H3-5, PTGER4, H3-4, CXCL1, AFF2,
KRT18, SFN, JUND, SOS2, TLR3, CASP9, PDPN, CDKN2B, CD1A, RELA, MYD88, CD1C, CCL20, CHEK2, CDH17, GJB2, BRD4, PRF1, PDCD4, TWIST1, NUMA1, MME, CNTN2, IRF3, RHOA,
DSG1, TGFBR1, AHR, SOX10, IL22, GLI2, CDX2, DSG3, IGF1R, CXCL10, CYP1B1, STK11, CHEK1, TMC6, CDC42, PARP1, TLR2, UPK3A, MET, ANXA5, GPX2, CREB1, SNAI2, GLI1, RASSF1,
CXCR4, FLT4, FGFR2, GSTP1, CDK1, CD86, FASLG, SPP1, MUC2, GZMB, IL5, MSX2, AR, GPX7, HBEGF, GPX3, GPX6, DNAH8, AREG, CCL5, GPX5, NLRP1, GPX8, MYCN, GSK3B,
FURIN, FGF10, REL, MYH14, FLT1, CRABP1, IKBKB, CD207, ERBB3, RASGRP1, DNMT1, SLCO6A1, DOCK8, NMU, PDCD1, CDK6, FGF3, NES, APOBEC3B, CDH3, FBXO4, CCR5, MAPK1, MUC5AC, MMP1,
GJB3, CD40, TM7SF2, ERAS, VEGFC, RPS6KB1, ITGAX, HPRT1, NQO1, ABL1, LEF1, CASP1, FGF22, ICAM1, RRAS2, H2BC21, FGFR1, FGF18, TJP1, HDAC9, MMP3, CD28, BMI1, COMMD3-BMI1, IRF1,
KLF4, PDGFRA, RARB, SOX9, CD80, XIAP, MUC6, FGF9, PLET1, SERPINB5, SLC2A1, TYR, H2AX, PPARG, CHGA, PRKCA, NFE2L2, MLH1, PRKDC, DLG1, TGM1, FGF17, NF2, CD99, PXN,
KRT33A, ATP2A2, FGF4, CYLD, RBPJ, TIAM1, EIF2AK3, GJA1, RAG2, EPCAM, CXCL12, FGF6, FGF20, NKX2-1, PTK2, GOLPH3, HNF4A, POU5F1, FBXW7, CXCL11, KLRK1, CLDN1, FGF8, MT1E, TGFB2,
KITLG, FGF16, KAT2B, ESR2, FGF5, FHIT, FCGR3A, CIB1, RARA, PLAU, NANOG, CD24, FCGR3B, ERBB4, MCL1, REEP5, TNFRSF1A, IKBKG, IL1R1, XPA, SIRT1, CDC25C, FOSB, CCND2, NTRK1,
SERPINB4, PERP, PDGFRB, FSCN1, EZH2, THBS1, HMOX1, RALGDS, DSP, PAX8, IDO1, KEAP1, WNT1, IDH1, ARG1, MAP3K8, RET, MSH6, ATP4A, MPDZ, MSH2, WT1, MX1, APC, SLC30A1,
TOPBP1, PTPN11, HPGDS, MYB, OGFOD1, ALK, GRB2, TBP, SPINK5, ITIH4, GPT, TLR5, CD99L2, TSC2, LTF, ERVW-1, IFNK, NOTCH2, ATP12A, BZW2, HSP90AB1, CCL3, CD19, IL15, RBL2,
GSR, PROM1, DSG2, JAK2, KRT4, MMP7, HSP90AA1, DSC3, SDC1, DICER1, RPS6KA1, MMP10, CALR, CXCL5, PCDHGB7, RAG1, FADD, CCL17, MYCL, FAS, ITGB4, PSMB9, EPGN, TIMP1, CXCR2,
IDH2, NFX1, CTNND1, TSLP, TNFRSF10B, RCN2, EGR1, STX8, TIMP3, CSF3, SERPINB3, IGF2, CCL22, MPO, CYP19A1, DUSP6, DNTT, MGMT, CLDN7, FOSL2, IFI16, CRABP2, EIF4E, TLR8, STAT6,
MAPK13, BCL3, ALDH1A1, APOBEC3A, CD40LG, CALB2, SPRR1B, IL7, DUSP5, DEFB4A, CCL4, IRF9, RELB, MMP14, GRHL1, ACE2, CYB5B, B2M, JAG1, LYVE1, PRL, CGAS, RARS1, SMAD7, PARD3,
CD151, SMARCA4, NCR1, CXCL9, FGF13, EIF4EBP1, PTPN14, MAU2, MMP13, HLA-A, H2AC18, TNFSF10, STAT2, ILK, NFIB, ELN, YAP1, BCL2L11, MAP2K2, CRP, DES, HSPA4, CREBBP, VCL, CEBPB,
CSF1, MAPK12, PIK3R1, RHOH, JAK1, CD69, NOTCH3, CXCL2, POMC, RBP1, PRKACB, TP53BP1, MITF, FOXO1, CYP27B1, H2AC20, AIM2, CCR7, MAPK14, IGFBP3, DLL4, PPIB, NAPSA, SP1, STAT5A,
IFNAR1, IRF7, CXCR3, APAF1, CFLAR, IFIH1, PPARA, FOXM1, PPARD, CYB5A, VIM, CDC25A, KAT2A, KRT2, MAML3, MT2A, OCLN, PDCD1LG2, PPL, ARID1A, RABIF, SMO, TG, TIMP2, ITGB1,
MAPK9, KMT2D, PLG, PPIG, IL17F, KLK3, ZBTB17, CD276, STAT5B, AURKB, SHC1, ITGAE, ABCG2, MAPK11, AKT2, PRKACG, RAD51, TYK2, VCAM1, NTRK3, SKP2, NFKB2, VEGFD, LCK, FOXO3,
PTGER3, PRKACA, GADD45A, EREG, IL33, GJB5, KAT5, PKP1, SLC10A6, CAMP, RARG, KRT6A, CD163, UBR4, PMS2, RPS6KB2, RBP2, AKT3, DAPK1, RSPO1, PMEL, RASA1, NLRP3, FANCD2, HMGA2,
RPS6KA2, PPP1R15B, TRAF6, MAP2K4, CCND3, CDC20, S100A8, AXIN1, ATRX, CCRL2, LEP, PPP6C, SP100, SERPINB2, TRAF3, RALA, TXN, CHML, H3-3A, PLK1, ETV6, OLIG2, CD27, LGALS4, SDHC,
PTGS1, SPRY1, POTEF, HAVCR2, B3GAT1, FOXA1, TGFB3, PMAIP1, SELL, KRT72, FYN, HPSE, ZEB2, LATS1, HMGB1, BCR, RPS6KA3, GATA2, KDM6A, MYH11, DEFB103A, E2F4, DDB2, RUNX1, NRP1,
PKM, SUFU, ERV3-1, IL36A, BECN1, E2F2, AFP, HDAC1, HEY1, HS3ST3A1, LAMP1, TNFRSF10A, BTC, CCR2, CD200, CA9, EZR, SHOC2, CUL1, PI3, PTPN3, ARG2, LDHA, GNAS, PLEC,
SDHB, CCN1, IL17RA, CDC6, PLEK2, KLF5, ISG15, CASP14, HLA-B, DIABLO, IL23A, GUSB, DNMT3B, WNT5A, LAG3, CLDN3, PLEK, AURKA, AQP1, CD209, VAV2, KMT2C, MKI67, CAV1, MAML2,
CR2, ERVFRD-1, CHKA, IRF6, PTF1A, RCC1, RBX1, IFNGR1, PTGES, MAPKAPK5, PLAG1, DEFB1, CTCF, GMNC, WNT3A, DROSHA, NCOR1, CYP2E1, MMP8, LMNB1, CD83, TLR1, EIF4A1, CENPQ, CCR6,
WIF1, STXBP4, ATF3, MAP3K5, ADAM17, BIRC2, AMOT, YY1, CALML5, CCL21, STK4, EIF4A2, MYOD1, CTRL, TBK1, DPP9, CTTN, BIRC3, BCL6, TEK, PITX1, ID1, CENPO, DPP8, CXCL13,
CLSPN, IGFBP2, KRT6B, NOS2, LAMC2, NCR3, CALM3, APOBEC3G, TIGIT, HLA-C, FCGR2B, TK2, HLA-DRB1, ERBIN, NELFCD, TNFRSF9, ELAVL3, SERPINE1, HSPB1, MRC1, EDN1, FOXJ1, KSR1
